Phenotype: EMG: impaired neuromuscular transmission
Species: Homo sapiens
Database: Human Phenotype Ontology gene annotations
Description: An electromyographic finding associated with erratic or absent neuromuscular transmission with erratic, moment-to-moment changes in the shape of the motor unit potential (MUP).
Identifier: HP:0100285
Parent terms: is a EMG abnormality
Child terms with annotated genes: EMG: decremental response of compound muscle action potential to repetitive nerve stimulation (28)

Genes with this phenotype in their diseases (2):
- CACNA1D (calcium voltage-gated channel subunit alpha1 D): Primary hyperaldosteronism-seizures-neurological abnormalities syndrome (ORPHA:369929, frequent)
- OPA1 (OPA1 mitochondrial dynamin like GTPase): Autosomal dominant optic atrophy plus syndrome (ORPHA:1215, frequent)

Further genes annotated to more specific terms (28):
AGRN, ALG14, ALG2, BIN1, CHAT, CHRNA1, CHRNB1, CHRND, CHRNE, COL13A1, COLQ, DPAGT1, GFPT1, GMPPB, LAMB2, LRP4, MUSK, MYL1, NOTCH2NLC, RAPSN, RYR1, SCN4A, SPEG, SYT2, TEFM,
TTN, UNC13A, VAMP1
